GO0042026 protein refolding
Homo sapiens, miEAA, miRWalk GO mature

microRNAs (65):
hsa-miR-103a-3p, hsa-miR-30e-5p, hsa-miR-93-5p, hsa-miR-25-3p, hsa-miR-10a-5p, hsa-miR-296-3p, hsa-miR-3943, hsa-miR-92a-3p, hsa-miR-214-3p, hsa-miR-186-5p, hsa-miR-1296-5p, hsa-miR-615-3p, hsa-miR-193b-3p, hsa-miR-1226-3p, hsa-miR-146b-5p, hsa-miR-877-3p, hsa-miR-26b-5p, hsa-miR-505-5p, hsa-miR-24-3p, hsa-miR-331-3p, hsa-miR-335-5p, hsa-miR-425-3p, hsa-miR-34a-5p, hsa-miR-222-3p, hsa-miR-378a-3p,
hsa-miR-218-5p, hsa-miR-22-3p, hsa-miR-320a-3p, hsa-miR-30d-5p, hsa-miR-183-5p, hsa-miR-16-5p, hsa-miR-130b-5p, hsa-miR-361-5p, hsa-miR-324-5p, hsa-miR-92b-3p, hsa-miR-328-3p, hsa-miR-326, hsa-miR-17-5p, hsa-miR-30c-5p, hsa-miR-324-3p, hsa-miR-149-5p, hsa-miR-652-3p, hsa-miR-378a-5p, hsa-miR-425-5p, hsa-miR-185-5p, hsa-miR-421, hsa-miR-18a-3p, hsa-let-7b-5p, hsa-miR-10b-5p, hsa-miR-1-3p,
hsa-miR-330-5p, hsa-miR-221-3p, hsa-miR-484, hsa-miR-204-5p, hsa-miR-744-5p, hsa-miR-501-5p, hsa-miR-505-3p, hsa-miR-339-5p, hsa-miR-125b-5p, hsa-miR-106b-5p, hsa-miR-375-3p, hsa-miR-940, hsa-miR-423-3p, hsa-miR-197-3p, hsa-miR-760
